Organism: Homo sapiens
Source: Probes & Drugs

Targets (13):
- ALK (ALK receptor tyrosine kinase): inhibitor; biochemical pActivity 9.1; cellular pActivity 8.62
- FER (FER tyrosine kinase): inhibitor; biochemical pActivity 8.7
- FES (FES proto-oncogene, tyrosine kinase): inhibitor; biochemical pActivity 8.3
- JAK2 (Janus kinase 2): biochemical pActivity 7.92
- LTK (leukocyte receptor tyrosine kinase): inhibitor; biochemical pActivity 8.7
- MAP3K9 (mitogen-activated protein kinase kinase kinase 9): inhibitor; biochemical pActivity 7.42
- NTRK1 (neurotrophic receptor tyrosine kinase 1): biochemical pActivity 7.77
- NTRK2 (neurotrophic receptor tyrosine kinase 2): inhibitor; biochemical pActivity 8.4
- NTRK3 (neurotrophic receptor tyrosine kinase 3): biochemical pActivity 7.75
- PTK2 (protein tyrosine kinase 2): biochemical pActivity 7.8
- PTK2B (protein tyrosine kinase 2 beta): biochemical pActivity 7.92
- ROS1 (ROS proto-oncogene 1, receptor tyrosine kinase): inhibitor; biochemical pActivity 10.7
- TNK2 (tyrosine kinase non receptor 2): biochemical pActivity 7.82

Compound: PMID24432909C8e
